Organism: Homo sapiens
Source: Harmonizome dataset GO Molecular Function Annotations 2023
Set type: molecular function
Association: gene-molecular function associations from curated gene annotations
Measurement: association by literature curation

Genes (25):
- ATP13A2 (ATPase cation transporting 13A2)
- CLVS1 (clavesin 1)
- CLVS2 (clavesin 2)
- COMMD1 (copper metabolism domain containing 1)
- GBF1 (golgi brefeldin A resistant guanine nucleotide exchange factor 1)
- HIP1 (huntingtin interacting protein 1)
- HIP1R (huntingtin interacting protein 1 related)
- JPH2 (junctophilin 2)
- KIF16B (kinesin family member 16B)
- MAPKAP1 (MAPK associated protein 1)
- PHLDA3 (pleckstrin homology like domain family A member 3)
- PLA2G4E (phospholipase A2 group IVE)
- PLEKHA4 (pleckstrin homology domain containing A4)
- PLEKHA5 (pleckstrin homology domain containing A5)
- RAG2 (recombination activating 2)
- SESTD1 (SEC14 and spectrin domain containing 1)
- SH3PXD2B (SH3 and PX domains 2B)
- SNX14 (sorting nexin 14)
- SNX3 (sorting nexin 3)
- TPCN2 (two pore segment channel 2)
- WASHC2C (WASH complex subunit 2C)
- WDR45 (WD repeat domain 45)
- WDR45B (WD repeat domain 45B)
- WIPI1 (WD repeat domain, phosphoinositide interacting 1)
- WIPI2 (WD repeat domain, phosphoinositide interacting 2)

Gene list: phosphatidylinositol-3,5-bisphosphate binding
Interacting selectively and non-covalently with phosphatidylinositol-3,5-bisphosphate, a derivative of phosphatidylinositol in which the inositol ring is phosphorylated at the 3' and 5' positions. (Gene Ontology, GO_0080025)
Link: http://amigo.geneontology.org/amigo/term/GO:0080025
